# specification of segmental identity, maxillary segment (GO:0007382)

Organism: Drosophila melanogaster
Source: FlyEnrichr library GO Biological Process GeneRIF Predicted zscore
Set type: genes predicted for the term from their co-expression with genes already linked to it

Genes (92):
- su(f) (suppressor of forked)
- Lac (Lachesin)
- HDAC1 (Histone deacetylase 1)
- Dlish (Dachs ligand with SH3s)
- smo (smoothened)
- tin (tinman)
- MRG15 (MORF-related gene 15)
- pod1 (pod1 coronin)
- lolal (lola like)
- Kap-alpha3 (karyopherin alpha3)
- glo (glorund)
- net (net)
- CtBP (C-terminal Binding Protein)
- NetA (Netrin-A)
- alpha-Cat (alpha Catenin)
- Fpps (Farnesyl pyrophosphate synthase)
- Cep135 (Centrosomal protein 135kDa)
- Septin5 (Septin 5)
- Psn (Presenilin)
- Su(var)205 (Suppressor of variegation 205)
- wls (wntless)
- nkd (naked cuticle)
- MED24 (Mediator complex subunit 24)
- thoc5 (thoc5)
- kuk (kugelkern)
- exd (extradenticle)
- spo (spook)
- dan (distal antenna)
- csul (capsuleen)
- robo2 (roundabout 2)
- Dref (DNA replication-related element factor)
- aph-1 (anterior pharynx defective 1)
- Ras85D (Ras oncogene at 85D)
- gammaTub23C (gamma-Tubulin at 23C)
- msl-2 (male-specific lethal 2)
- Hel25E (Helicase at 25E)
- ash2 (absent, small, or homeotic discs 2)
- botv (brother of tout-velu)
- Snr1 (Snf5-related 1)
- eve (even skipped)
- Gen (XPG-like endonuclease)
- Utx (Utx histone demethylase)
- Doc3 (Dorsocross3)
- mtTFB2 (mitochondrial transcription factor B2)
- Brd (Bearded)
- B52 (B52)
- Traf4 (TNF-receptor-associated factor 4)
- trn (tartan)
- M1BP (Motif 1 Binding Protein)
- O-fut1 (O-fucosyltransferase 1)
- Eogt (EGF-domain O-GlcNAc transferase)
- Bub3 (Bub3)
- arm (armadillo)
- Dcp-1 (Death caspase-1)
- Drice (Death related ICE-like caspase)
- ci (cubitus interruptus)
- odd (odd skipped)
- mof (males absent on the first)
- Panx (Panoramix)
- atms (antimeros)
- Ref1 (RNA and export factor binding protein 1)
- Hus1-like (Hus1-like)
- ptc (patched)
- pbl (pebble)
- Doc2 (Dorsocross2)
- gro (groucho)
- Grip75 (Grip75)
- neur (neuralized)
- Keap1 (Keap1)
- Inx3 (Innexin 3)
- gsb (gooseberry)
- pnut (peanut)
- Su(var)3-9 (Suppressor of variegation 3-9)
- Ced-12 (Ced-12)
- gbb (glass bottom boat)
- lwr (lesswright)
- Doc1 (Dorsocross1)
- Prp19 (Pre-RNA processing factor 19)
- borr (borealin-related)
- Su(fu) (Suppressor of fused)
- HnRNP-K (Heterogeneous nuclear ribonucleoprotein K)
- tgo (tango)
- danr (distal antenna-related)
- Ent2 (Equilibrative nucleoside transporter 2)
- Kdm4A (Lysine demethylase 4A)
- hpo (hippo)
- Catsup (Catecholamines up)
- TBPH (TAR DNA-binding protein-43 homolog)
- sala (spalt-adjacent)
- Cbp80 (cap binding protein 80)
- Atac2 (Ada2a-containing complex component 2)
- Cdk8 (Cyclin-dependent kinase 8)
